# Arthrogryposis multiplex congenita (HP:0002804)

Organism: Homo sapiens
Source: Enrichr library Human Phenotype Ontology
Set type: genes associated with a phenotype
Resource: http://www.human-phenotype-ontology.org/

Genes (65):
- ACTA1 (actin alpha 1, skeletal muscle)
- AIMP1 (aminoacyl tRNA synthetase complex interacting multifunctional protein 1)
- ALG3 (ALG3 alpha-1,3- mannosyltransferase)
- CHAT (choline O-acetyltransferase)
- CHMP1A (charged multivesicular body protein 1A)
- CHRNA1 (cholinergic receptor nicotinic alpha 1 subunit)
- CHRNB1 (cholinergic receptor nicotinic beta 1 subunit)
- CHRND (cholinergic receptor nicotinic delta subunit)
- CHRNE (cholinergic receptor nicotinic epsilon subunit)
- CHRNG (cholinergic receptor nicotinic gamma subunit)
- CHST14 (carbohydrate sulfotransferase 14)
- DHCR24 (24-dehydrocholesterol reductase)
- DOK7 (docking protein 7)
- ERBB3 (erb-b2 receptor tyrosine kinase 3)
- ERCC1 (ERCC excision repair 1, endonuclease non-catalytic subunit)
- ERCC2 (ERCC excision repair 2, TFIIH core complex helicase subunit)
- ERCC5 (ERCC excision repair 5, endonuclease)
- ERCC6 (ERCC excision repair 6, chromatin remodeling factor)
- ESCO2 (establishment of sister chromatid cohesion N-acetyltransferase 2)
- FAM20C (FAM20C golgi associated secretory pathway kinase)
- FBN2 (fibrillin 2)
- FKBP10 (FKBP prolyl isomerase 10)
- GBA1 (glucosylceramidase beta 1)
- GBE1 (1,4-alpha-glucan branching enzyme 1)
- GLE1 (GLE1 RNA export mediator)
- HSPG2 (heparan sulfate proteoglycan 2)
- IBA57 (iron-sulfur cluster assembly factor IBA57)
- ITGA6 (integrin subunit alpha 6)
- ITGB4 (integrin subunit beta 4)
- KAT6B (lysine acetyltransferase 6B)
- KIF5C (kinesin family member 5C)
- KLHL41 (kelch like family member 41)
- MT-CO1 (mitochondrially encoded cytochrome c oxidase I)
- MT-CO2 (mitochondrially encoded cytochrome c oxidase II)
- MT-CO3 (mitochondrially encoded cytochrome c oxidase III)
- MT-ND1 (mitochondrially encoded NADH dehydrogenase 1)
- MT-ND4 (mitochondrially encoded NADH dehydrogenase 4)
- MT-ND5 (mitochondrially encoded NADH dehydrogenase 5)
- MT-ND6 (mitochondrially encoded NADH dehydrogenase 6)
- MT-TF (mitochondrially encoded tRNA phenylalanine)
- MT-TH (mitochondrially encoded tRNA histidine)
- MT-TL1 (mitochondrially encoded tRNA leucine 1 (UUA/G))
- MT-TQ (mitochondrially encoded tRNA glutamine)
- MT-TS1 (mitochondrially encoded tRNA serine 1 (UCN))
- MT-TS2 (mitochondrially encoded tRNA serine 2 (AGU/C))
- MT-TW (mitochondrially encoded tRNA tryptophan)
- MUSK (muscle associated receptor tyrosine kinase)
- NEB (nebulin)
- PHGDH (phosphoglycerate dehydrogenase)
- PIEZO2 (piezo type mechanosensitive ion channel component 2)
- PIP5K1C (phosphatidylinositol-4-phosphate 5-kinase type 1 gamma)
- PLOD2 (procollagen-lysine,2-oxoglutarate 5-dioxygenase 2)
- PSAT1 (phosphoserine aminotransferase 1)
- PSMB8 (proteasome 20S subunit beta 8)
- RAPSN (receptor associated protein of the synapse)
- SLC35A3 (solute carrier family 35 member A3)
- SLC9A6 (solute carrier family 9 member A6)
- SOX10 (SRY-box transcription factor 10)
- TRPV4 (transient receptor potential cation channel subfamily V member 4)
- UBA1 (ubiquitin like modifier activating enzyme 1)
- VIPAS39 (VPS33B interacting protein, apical-basolateral polarity regulator, spe-39 homolog)
- VPS33B (VPS33B late endosome and lysosome associated)
- VTI1A (vesicle transport through interaction with t-SNAREs 1A)
- ZC4H2 (zinc finger C4H2-type containing)
- ZNF335 (zinc finger protein 335)
